Organism: Homo sapiens
Source: miEAA, miRPathDB GO Biological process mature

microRNAs (2):
hsa-miR-342-5p, hsa-miR-4664-5p

microRNA set: C21-steroid hormone biosynthetic process
